# decreased chromatin binding

Organism: Schizosaccharomyces pombe
Source: PomBase single-locus phenotype annotations

A molecular function phenotype in which occurrence of chromatin binding by a gene product (usually a protein) in a mutant is decreased. The affected gene product may be encoded by the mutated gene, or by a different gene, and may normally bind DNA, protein, or both in chromatin.

Genes whose perturbation gives this phenotype (14):
- tti2 (protein Tti2): tti2+ (wild_type, Knockdown, Chromatin immunoprecipitation experiment) PMID:31748520
- cdk9 (P-TEFb-associated cyclin-dependent protein kinase Cdk9): cdk9-T120G (amino_acid_mutation, Not assayed or wild type, Chromatin immunoprecipitation experiment) PMID:29899453
- seb1 (poly(A)site selection protein Seb1): seb1-S22D,K25E,K124E (amino_acid_mutation, Not assayed or wild type, cell growth assay) PMID:28367989; seb1-RRMmut (amino_acid_mutation, Not assayed or wild type, Chromatin immunoprecipitation experiment) PMID:27401558; seb1-F445A (amino_acid_mutation, Not assayed or wild type, cell growth assay) PMID:28367989; 2 more
- lem2 (LEM domain nuclear inner membrane protein Heh1/Lem2): lem2delta (deletion, Chromatin immunoprecipitation experiment) PMID:26744419
- mis18 (kinetochore protein Mis18): mis18-Y114A (amino_acid_mutation, Not assayed or wild type, Chromatin immunoprecipitation experiment) PMID:26921242; mis18-I31A (amino_acid_mutation, Not assayed or wild type, Chromatin immunoprecipitation experiment) PMID:26921242
- cdc10 (DNA-binding transcription factor, MBF transcription factor complex subunit Cdc10): cdc10-C4 (partial_amino_acid_deletion, Chromatin immunoprecipitation experiment) PMID:24006488
- rad17 (RFC-like checkpoint protein Rad17): rad17delta (deletion, Other) PMID:21095590; rad17-K118E (amino_acid_mutation, Not assayed or wild type, Western blot assay) PMID:11313455
- fkh2 (DNA-binding forkhead transcription factor Fkh2): fkh2delta (deletion, Chromatin immunoprecipitation experiment) PMID:26804917
- cdc18 (MCM loader): cdc18+ (wild_type, Knockdown, Western blot assay) PMID:17531813
- dcr1 (dicer): dcr1delta (deletion, Other) PMID:21151114
- pfs2 (mRNA cleavage and polyadenylation specificity factor complex, WD repeat protein Pfs2): pfs2-11 (unknown, Not assayed or wild type, Chromatin immunoprecipitation experiment) PMID:29899453
- bub1 (protein kinase Bub1): bub1-KD (amino_acid_mutation, Not assayed or wild type, Chromatin immunoprecipitation experiment) PMID:19965387
- dis2 (type 1 serine/threonine-protein phosphatase catalytic subunit Dis2): dis2delta (deletion, Chromatin immunoprecipitation experiment) PMID:29899453
- cdc22 (ribonucleoside reductase large subunit Cdc22): cdc22-M45 (unknown, Not assayed or wild type, Western blot assay) PMID:11313455

Further genes annotated to more specific terms (17):
- cut14 (condensin complex SMC subunit Smc2)
- php5 (CCAAT-binding factor complex histone fold subunit Php5)
- mcm5 (MCM DNA helicase complex subunit Mcm5)
- pph3 (serine/threonine protein phosphatase)
- rst2 (DNA-binding transcription factor, glucose starvation sensing, Rst2)
- sep1 (DNA-binding forkhead transcription factor Sep1)
- rpb1 (DNA-directed RNA polymerase II subunit Rpb1)
- hrp1 (CENP-A chaperone, CHD family Hrp1)
- psm3 (cohesin subunit Psm3)
- chp2 (heterochromatin (HP1) family chromodomain protein Chp2)
- lsd1 (histone demethylase SWIRM1)
- teb1 (Myb family telomere binding protein)
- swi1 (replication fork protection complex subunit Swi1)
- ams2 (GATA-type transcription factor Ams2)
- mit1 (SHREC complex ATP-dependent chromatin remodeller Mit1)
- tas3 (RITS complex subunit 3)
- mis4 (adherin Mis4)

Identifier: FYPO:0002577
Synonyms: reduced chromatin binding
Parent terms: is a abnormal chromatin binding
Child terms with annotated genes: decreased chromatin binding at rDNA replication fork barrier (1); decreased chromatin binding at mating-type region replication fork barrier (2); decreased chromatin binding during cellular response to methyl methanesulfonate (1); decreased chromatin binding at replication origin (1); decreased chromatin binding at heat-shock-inducible genes during cellular response to heat shock (1); decreased chromatin binding at mitotically up-regulated genes (1); decreased chromatin binding at histone promoter (2); decreased chromatin binding at centromere central core (2); decreased chromatin binding during cellular response to nitrogen starvation (1); decreased chromatin binding at centromere outer repeat (3); decreased chromatin binding at promoter element during glucose starvation (2); decreased chromatin binding at cohesin associated regions (3)
